Organism: Mus musculus
Source: Alliance of Genome Resources curated wild-type expression
Aspect: anatomical structure

Genes expressed here (54):
- Acta2 (actin alpha 2, smooth muscle, aorta): (TS23, immunohistochemistry) PMID:30799229; (TS27, immunohistochemistry) PMID:30799229
- Adamts10 (ADAM metallopeptidase with thrombospondin type 1 motif 10): (TS25, knock-in reporter) PMID:30201140
- Adamts19 (ADAM metallopeptidase with thrombospondin type 1 motif 19): (TS22, RNA in situ) PMID:31844321
- Adamts5 (ADAM metallopeptidase with thrombospondin type 1 motif 5): (TS22, knock-in reporter) PMID:21749862; (TS28, knock-in reporter) PMID:21749862
- Adamts6 (ADAM metallopeptidase with thrombospondin type 1 motif 6): (TS26, RNA in situ) PMID:41399538
- Adarb1 (adenosine deaminase, RNA-specific, B1): (TS22, RNA in situ) PMID:12466854
- Bgn (biglycan): (TS28, immunohistochemistry) PMID:24272803
- Ca2 (carbonic anhydrase 2): (TS22, immunohistochemistry) PMID:9084825; (TS21, immunohistochemistry) PMID:9084825
- Ccn2 (cellular communication network factor 2): (TS24, RNA in situ) PMID:15376321; (TS22, RNA in situ) PMID:15376321
- Cd34 (CD34 antigen): (TS26, immunohistochemistry) PMID:21780244
- Cnmd (chondromodulin): (TS28, RT-PCR) PMID:20551517; (TS28, immunohistochemistry) PMID:20551517
- Col3a1 (collagen, type III, alpha 1): (TS28, immunohistochemistry) PMID:31844321
- Cyp26b1 (cytochrome P450, family 26, subfamily b, polypeptide 1): (TS21, RNA in situ) PMID:35364055; (TS22, RNA in situ) PMID:35364055
- Dact1 (dishevelled-binding antagonist of beta-catenin 1): (TS27, knock-in reporter) PMID:24681206; (TS28, knock-in reporter) PMID:24681206
- Dcn (decorin): (TS27, immunohistochemistry) PMID:24272803; (TS28, immunohistochemistry) PMID:24272803
- Eln (elastin): (TS28, immunohistochemistry) PMID:31844321
- Fam89b (family with sequence similarity 89, member B): (TS23, RNA in situ) PMID:21267068
- Flna (filamin, alpha): (TS28, immunohistochemistry) PMID:20549728
- Fmod (fibromodulin): (TS28, immunohistochemistry) PMID:24272803
- Foxa1 (forkhead box A1): (TS26, immunohistochemistry) PMID:35364055
- Foxc1 (forkhead box C1): (TS21, RNA in situ) PMID:10474162; (TS23, RNA in situ) PMID:10474162
- Gnb4 (guanine nucleotide binding protein (G protein), beta 4): (TS23, RNA in situ) PMID:21267068
- Grk2 (G protein-coupled receptor kinase 2): (TS23, RNA in situ) PMID:11044616; (TS22, RNA in situ) PMID:11044616
- Id1 (inhibitor of DNA binding 1, HLH protein): (TS27, RNA in situ) PMID:8405673
- Itgb1 (integrin beta 1 (fibronectin receptor beta)): (TS21, immunohistochemistry) PMID:9019241
- Kcnc3 (potassium voltage gated channel, Shaw-related subfamily, member 3): (TS23, RNA in situ) PMID:21267068
- Kcnj15 (potassium inwardly-rectifying channel, subfamily J, member 15): (TS23, RNA in situ) PMID:21267068; (TS22, RNA in situ) PMID:12466854
- Klf2 (Kruppel-like transcription factor 2 (lung)): (TS28, immunohistochemistry) PMID:31844321
- Lef1 (lymphoid enhancer binding factor 1): (TS22, RNA in situ) PMID:31844321
- Lrrcc1 (leucine rich repeat and coiled-coil domain containing 1): (TS23, RNA in situ) PMID:21267068
- Lum (lumican): (TS28, immunohistochemistry) PMID:24272803
- Mir125b-1 (microRNA 125b-1): (TS28, RNA in situ) PMID:21643937
- Mir125b-2 (microRNA 125b-2): (TS28, RNA in situ) PMID:21643937
- Mir199a-1 (microRNA 199a-1): (TS28, RNA in situ) PMID:21643937
- Mir199a-2 (microRNA 199a-2): (TS28, RNA in situ) PMID:21643937
- Mxra8 (matrix-remodelling associated 8): (TS23, RNA in situ) PMID:21267068
- Myl7 (myosin, light polypeptide 7, regulatory): (TS27, RNA in situ) PMID:9892427; (TS27, immunohistochemistry) PMID:9892427
- Nfatc1 (nuclear factor of activated T cells, cytoplasmic, calcineurin dependent 1): (TS21, immunohistochemistry) PMID:18418887; (TS23, immunohistochemistry) PMID:35364055; 1 more
- Npas3 (neuronal PAS domain protein 3): (TS22, RNA in situ) PMID:10534623; (TS24, RNA in situ) PMID:10534623
- Ostf1 (osteoclast stimulating factor 1): (TS22, knock-in reporter) PMID:28936620
- Pbx1 (pre B cell leukemia homeobox 1): (TS23, immunohistochemistry) PMID:35364055
- Postn (periostin, osteoblast specific factor): (TS28, RT-PCR) PMID:20551517; (TS28, immunohistochemistry) PMID:18313657; 4 more
- Rhoa (ras homolog family member A): (TS28, immunohistochemistry) PMID:26188246
- Ror1 (receptor tyrosine kinase-like orphan receptor 1): (TS21, RNA in situ) PMID:11429290
- Ror2 (receptor tyrosine kinase-like orphan receptor 2): (TS21, RNA in situ) PMID:11429290
- Sox9 (SRY (sex determining region Y)-box 9): (TS28, immunohistochemistry) PMID:26188246
- Tgfb1 (transforming growth factor, beta 1): (TS28, immunohistochemistry) PMID:1696875
- Tgfbi (transforming growth factor, beta induced): (TS28, RNA in situ) PMID:15907457
- Tnmd (tenomodulin): (TS25, RNA in situ) PMID:11357195
- Tnr (tenascin R): (TS28, immunohistochemistry) PMID:1696875
- Vcan (versican): (TS28, immunohistochemistry) PMID:31844321
- Vim (vimentin): (TS27, immunohistochemistry) PMID:30799229; (TS23, immunohistochemistry) PMID:30799229
- Vwf (Von Willebrand factor): (TS28, immunohistochemistry) PMID:20551517
- Zfp260 (zinc finger protein 260): (TS28, immunohistochemistry) PMID:16166646

Further genes annotated to more specific terms (8):
Pdgfra Wnt7b Wnt3a Col1a2 Robo4 Casp3 Col1a1 Pecam1

Structure: aortic valve
Identifier: EMAPA:17870
Parent terms: is a semilunar valve
Child terms with annotated genes: aortic valve leaflet (17)
